# FOXA1 (forkhead box A1)

Organism: Homo sapiens
Source: TransmiR v3, ChIP-seq

Level 1: binding at a predicted promoter (771):
hsa-let-7a-3, hsa-let-7b, hsa-mir-1-2, hsa-mir-101-1, hsa-mir-10226, hsa-mir-10392, hsa-mir-10393, hsa-mir-10394, hsa-mir-10395, hsa-mir-10396a, hsa-mir-10396b, hsa-mir-10397, hsa-mir-10398, hsa-mir-10399, hsa-mir-103b-2, hsa-mir-10400, hsa-mir-10401, hsa-mir-10522, hsa-mir-10523, hsa-mir-10525, hsa-mir-10526, hsa-mir-10527, hsa-mir-106a, hsa-mir-11399, hsa-mir-11401,
hsa-mir-1179, hsa-mir-1184-1, hsa-mir-1184-2, hsa-mir-1184-3, hsa-mir-1185-1, hsa-mir-1185-2, hsa-mir-1193, hsa-mir-1197, hsa-mir-1199, hsa-mir-1200, hsa-mir-1202, hsa-mir-1204, hsa-mir-1205, hsa-mir-1206, hsa-mir-1207, hsa-mir-1208, hsa-mir-12113, hsa-mir-12114, hsa-mir-12115, hsa-mir-12116, hsa-mir-12117, hsa-mir-12118, hsa-mir-12119, hsa-mir-12120, hsa-mir-12121,
hsa-mir-12122, hsa-mir-12123, hsa-mir-12124, hsa-mir-12125, hsa-mir-12126, hsa-mir-12127, hsa-mir-12128, hsa-mir-12130, hsa-mir-12132, hsa-mir-12133, hsa-mir-12135, hsa-mir-12136, hsa-mir-1225, hsa-mir-1228, hsa-mir-1234, hsa-mir-1243, hsa-mir-1244-3, hsa-mir-1246, hsa-mir-1251, hsa-mir-1252, hsa-mir-1258, hsa-mir-125b-1, hsa-mir-1260b, hsa-mir-1263, hsa-mir-1267,
hsa-mir-1268a, hsa-mir-1269a, hsa-mir-1270, hsa-mir-1271, hsa-mir-1275, hsa-mir-1276, hsa-mir-1279, hsa-mir-128-1, hsa-mir-128-2, hsa-mir-1283-1, hsa-mir-1285-2, hsa-mir-129-1, hsa-mir-1294, hsa-mir-1297, hsa-mir-1301, hsa-mir-1302-1, hsa-mir-1302-10, hsa-mir-1302-2, hsa-mir-1302-3, hsa-mir-1302-5, hsa-mir-1302-6, hsa-mir-1302-8, hsa-mir-1302-9, hsa-mir-1305, hsa-mir-130a,
hsa-mir-132, hsa-mir-1323, hsa-mir-133a-1, hsa-mir-133b, hsa-mir-134, hsa-mir-135a-2, hsa-mir-135b, hsa-mir-137, hsa-mir-139, hsa-mir-140, hsa-mir-141, hsa-mir-142, hsa-mir-143, hsa-mir-145, hsa-mir-1469, hsa-mir-146b, hsa-mir-1471, hsa-mir-150, hsa-mir-151b, hsa-mir-153-2, hsa-mir-1538, hsa-mir-155, hsa-mir-1587, hsa-mir-181a-1, hsa-mir-181a-2,
hsa-mir-181b-1, hsa-mir-181b-2, hsa-mir-181c, hsa-mir-181d, hsa-mir-1827, hsa-mir-184, hsa-mir-1843, hsa-mir-185, hsa-mir-187, hsa-mir-18b, hsa-mir-190a, hsa-mir-190b, hsa-mir-1910, hsa-mir-193b, hsa-mir-194-1, hsa-mir-195, hsa-mir-196a-2, hsa-mir-196b, hsa-mir-197, hsa-mir-1976, hsa-mir-199a-1, hsa-mir-199a-2, hsa-mir-19b-2, hsa-mir-200c, hsa-mir-203b,
hsa-mir-204, hsa-mir-2052, hsa-mir-2053, hsa-mir-2054, hsa-mir-20b, hsa-mir-211, hsa-mir-212, hsa-mir-214, hsa-mir-215, hsa-mir-216a, hsa-mir-216b, hsa-mir-217, hsa-mir-218-2, hsa-mir-219a-1, hsa-mir-221, hsa-mir-222, hsa-mir-23a, hsa-mir-23c, hsa-mir-24-2, hsa-mir-2681, hsa-mir-2682, hsa-mir-27a, hsa-mir-297, hsa-mir-299, hsa-mir-29a,
hsa-mir-29b-1, hsa-mir-302e, hsa-mir-3059, hsa-mir-31, hsa-mir-3117, hsa-mir-3118-3, hsa-mir-3119-1, hsa-mir-3123, hsa-mir-3124, hsa-mir-3129, hsa-mir-3132, hsa-mir-3133, hsa-mir-3135a, hsa-mir-3138, hsa-mir-3139, hsa-mir-3141, hsa-mir-3143, hsa-mir-3145, hsa-mir-3148, hsa-mir-3150b, hsa-mir-3151, hsa-mir-3155b, hsa-mir-3156-2, hsa-mir-3156-3, hsa-mir-3159,
hsa-mir-3160-2, hsa-mir-3161, hsa-mir-3167, hsa-mir-3168, hsa-mir-3171, hsa-mir-3174, hsa-mir-3178, hsa-mir-3180-1, hsa-mir-3180-2, hsa-mir-3180-3, hsa-mir-3180-4, hsa-mir-3180-5, hsa-mir-3183, hsa-mir-3184, hsa-mir-3185, hsa-mir-3188, hsa-mir-3190, hsa-mir-3191, hsa-mir-3194, hsa-mir-3196, hsa-mir-3197, hsa-mir-3198-1, hsa-mir-3199-1, hsa-mir-3200, hsa-mir-3202-2,
hsa-mir-320b-1, hsa-mir-320c-1, hsa-mir-320e, hsa-mir-323a, hsa-mir-323b, hsa-mir-325, hsa-mir-329-1, hsa-mir-329-2, hsa-mir-330, hsa-mir-331, hsa-mir-335, hsa-mir-337, hsa-mir-342, hsa-mir-34b, hsa-mir-34c, hsa-mir-3615, hsa-mir-3616, hsa-mir-3619, hsa-mir-3621, hsa-mir-3622a, hsa-mir-3622b, hsa-mir-363, hsa-mir-3648-1, hsa-mir-3648-2, hsa-mir-3649,
hsa-mir-3650, hsa-mir-365a, hsa-mir-3660, hsa-mir-3661, hsa-mir-3665, hsa-mir-3668, hsa-mir-3670-1, hsa-mir-3670-4, hsa-mir-3671, hsa-mir-3675, hsa-mir-3678, hsa-mir-3680-1, hsa-mir-3680-2, hsa-mir-3682, hsa-mir-3685, hsa-mir-3686, hsa-mir-3688-1, hsa-mir-3689a, hsa-mir-3689b, hsa-mir-3689c, hsa-mir-3689d-1, hsa-mir-3689d-2, hsa-mir-3689e, hsa-mir-3689f, hsa-mir-3690-1,
hsa-mir-370, hsa-mir-3714, hsa-mir-371b, hsa-mir-374a, hsa-mir-374b, hsa-mir-378b, hsa-mir-378e, hsa-mir-378h, hsa-mir-379, hsa-mir-380, hsa-mir-381, hsa-mir-382, hsa-mir-384, hsa-mir-3910-1, hsa-mir-3911, hsa-mir-3913-1, hsa-mir-3913-2, hsa-mir-3914-1, hsa-mir-3915, hsa-mir-3919, hsa-mir-3923, hsa-mir-3924, hsa-mir-3925, hsa-mir-3926-1, hsa-mir-3926-2,
hsa-mir-3927, hsa-mir-3928, hsa-mir-3929, hsa-mir-3934, hsa-mir-3936, hsa-mir-3940, hsa-mir-3972, hsa-mir-3975, hsa-mir-3976, hsa-mir-411, hsa-mir-421, hsa-mir-422a, hsa-mir-4252, hsa-mir-4256, hsa-mir-4260, hsa-mir-4264, hsa-mir-4267, hsa-mir-4269, hsa-mir-4273, hsa-mir-4274, hsa-mir-4275, hsa-mir-4276, hsa-mir-4278, hsa-mir-4279, hsa-mir-4280,
hsa-mir-4284, hsa-mir-4288, hsa-mir-4289, hsa-mir-4290, hsa-mir-4291, hsa-mir-4293, hsa-mir-4299, hsa-mir-4303, hsa-mir-4304, hsa-mir-4308, hsa-mir-4311, hsa-mir-4312, hsa-mir-4313, hsa-mir-4317, hsa-mir-4319, hsa-mir-4322, hsa-mir-4323, hsa-mir-4325, hsa-mir-4328, hsa-mir-4329, hsa-mir-4420, hsa-mir-4421, hsa-mir-4429, hsa-mir-4431, hsa-mir-4432,
hsa-mir-4436a, hsa-mir-4437, hsa-mir-4439, hsa-mir-4442, hsa-mir-4443, hsa-mir-4444-2, hsa-mir-4455, hsa-mir-4460, hsa-mir-4463, hsa-mir-4464, hsa-mir-4465, hsa-mir-4466, hsa-mir-4469, hsa-mir-4471, hsa-mir-4472-1, hsa-mir-4472-2, hsa-mir-4476, hsa-mir-4477a, hsa-mir-4478, hsa-mir-4480, hsa-mir-4484, hsa-mir-4486, hsa-mir-4488, hsa-mir-4490, hsa-mir-4491,
hsa-mir-4494, hsa-mir-4495, hsa-mir-4496, hsa-mir-4499, hsa-mir-4501, hsa-mir-4505, hsa-mir-4507, hsa-mir-450a-1, hsa-mir-450a-2, hsa-mir-450b, hsa-mir-4513, hsa-mir-4514, hsa-mir-4516, hsa-mir-4521, hsa-mir-4524b, hsa-mir-4526, hsa-mir-4529, hsa-mir-4530, hsa-mir-4531, hsa-mir-4536-1, hsa-mir-4536-2, hsa-mir-4537, hsa-mir-4538, hsa-mir-4539, hsa-mir-4540,
hsa-mir-4632, hsa-mir-4638, hsa-mir-4640, hsa-mir-4641, hsa-mir-4648, hsa-mir-4649, hsa-mir-4650-1, hsa-mir-4650-2, hsa-mir-4658, hsa-mir-4659a, hsa-mir-4659b, hsa-mir-466, hsa-mir-4660, hsa-mir-4661, hsa-mir-4665, hsa-mir-4666b, hsa-mir-4669, hsa-mir-4670, hsa-mir-4671, hsa-mir-4674, hsa-mir-4678, hsa-mir-4681, hsa-mir-4683, hsa-mir-4686, hsa-mir-4692,
hsa-mir-4694, hsa-mir-4696, hsa-mir-4697, hsa-mir-4699, hsa-mir-4703, hsa-mir-4704, hsa-mir-4705, hsa-mir-4708, hsa-mir-4710, hsa-mir-4711, hsa-mir-4712, hsa-mir-4713, hsa-mir-4716, hsa-mir-4717, hsa-mir-4718, hsa-mir-4722, hsa-mir-4731, hsa-mir-4734, hsa-mir-4736, hsa-mir-4737, hsa-mir-4739, hsa-mir-4746, hsa-mir-4754, hsa-mir-4757, hsa-mir-4758,
hsa-mir-4759, hsa-mir-4763, hsa-mir-4767, hsa-mir-4768, hsa-mir-4770, hsa-mir-4771-1, hsa-mir-4776-1, hsa-mir-4778, hsa-mir-4787, hsa-mir-4788, hsa-mir-4790, hsa-mir-4794, hsa-mir-4796, hsa-mir-4798, hsa-mir-4801, hsa-mir-4803, hsa-mir-483, hsa-mir-485, hsa-mir-486-1, hsa-mir-486-2, hsa-mir-487a, hsa-mir-487b, hsa-mir-489, hsa-mir-492, hsa-mir-493,
hsa-mir-494, hsa-mir-495, hsa-mir-497, hsa-mir-498, hsa-mir-5002, hsa-mir-5003, hsa-mir-5004, hsa-mir-5008, hsa-mir-5011, hsa-mir-506, hsa-mir-507, hsa-mir-5087, hsa-mir-5093, hsa-mir-510, hsa-mir-512-1, hsa-mir-512-2, hsa-mir-513b, hsa-mir-514b, hsa-mir-515-1, hsa-mir-515-2, hsa-mir-516b-1, hsa-mir-517c, hsa-mir-5186, hsa-mir-5188, hsa-mir-518a-2,
hsa-mir-518b, hsa-mir-518d, hsa-mir-518f, hsa-mir-5190, hsa-mir-5192, hsa-mir-5197, hsa-mir-519a-1, hsa-mir-519c, hsa-mir-519e, hsa-mir-520a, hsa-mir-520b, hsa-mir-520c, hsa-mir-520e, hsa-mir-520f, hsa-mir-520h, hsa-mir-521-1, hsa-mir-522, hsa-mir-526a-1, hsa-mir-526b, hsa-mir-539, hsa-mir-542, hsa-mir-543, hsa-mir-544a, hsa-mir-545, hsa-mir-548a-1,
hsa-mir-548ab, hsa-mir-548ad, hsa-mir-548ag-1, hsa-mir-548ag-2, hsa-mir-548ai, hsa-mir-548aj-1, hsa-mir-548ak, hsa-mir-548ap, hsa-mir-548aq, hsa-mir-548as, hsa-mir-548av, hsa-mir-548ax, hsa-mir-548ay, hsa-mir-548b, hsa-mir-548d-2, hsa-mir-548f-2, hsa-mir-548f-4, hsa-mir-548f-5, hsa-mir-548h-1, hsa-mir-548h-2, hsa-mir-548h-4, hsa-mir-548h-5, hsa-mir-548j, hsa-mir-548n, hsa-mir-548o,
hsa-mir-548p, hsa-mir-548v, hsa-mir-548w, hsa-mir-548x, hsa-mir-548z, hsa-mir-549a, hsa-mir-550b-1, hsa-mir-550b-2, hsa-mir-5571, hsa-mir-5580, hsa-mir-5583-2, hsa-mir-5588, hsa-mir-563, hsa-mir-568, hsa-mir-5680, hsa-mir-5681a, hsa-mir-5681b, hsa-mir-5684, hsa-mir-5685, hsa-mir-5689, hsa-mir-569, hsa-mir-5690, hsa-mir-5691, hsa-mir-5692a-2, hsa-mir-5692c-1,
hsa-mir-5692c-2, hsa-mir-5693, hsa-mir-5694, hsa-mir-5696, hsa-mir-5699, hsa-mir-570, hsa-mir-5700, hsa-mir-5703, hsa-mir-5705, hsa-mir-5707, hsa-mir-5708, hsa-mir-572, hsa-mir-577, hsa-mir-5787, hsa-mir-583, hsa-mir-584, hsa-mir-585, hsa-mir-587, hsa-mir-592, hsa-mir-595, hsa-mir-596, hsa-mir-599, hsa-mir-603, hsa-mir-604, hsa-mir-605,
hsa-mir-606, hsa-mir-6068, hsa-mir-6072, hsa-mir-6073, hsa-mir-6074, hsa-mir-6076, hsa-mir-6077, hsa-mir-608, hsa-mir-6082, hsa-mir-6083, hsa-mir-6086, hsa-mir-6089-1, hsa-mir-6090, hsa-mir-6126, hsa-mir-6127, hsa-mir-6128, hsa-mir-6129, hsa-mir-6131, hsa-mir-6165, hsa-mir-617, hsa-mir-618, hsa-mir-620, hsa-mir-623, hsa-mir-626, hsa-mir-629,
hsa-mir-633, hsa-mir-634, hsa-mir-639, hsa-mir-642a, hsa-mir-645, hsa-mir-646, hsa-mir-649, hsa-mir-6500, hsa-mir-651, hsa-mir-6510, hsa-mir-6511a-2, hsa-mir-6513, hsa-mir-6515, hsa-mir-6529, hsa-mir-653, hsa-mir-655, hsa-mir-661, hsa-mir-663a, hsa-mir-665, hsa-mir-668, hsa-mir-670, hsa-mir-6715a, hsa-mir-6715b, hsa-mir-6716, hsa-mir-6718,
hsa-mir-6721, hsa-mir-6724-1, hsa-mir-6724-2, hsa-mir-6724-3, hsa-mir-6724-4, hsa-mir-6727, hsa-mir-6730, hsa-mir-6733, hsa-mir-6736, hsa-mir-6737, hsa-mir-6745, hsa-mir-675, hsa-mir-6754, hsa-mir-6756, hsa-mir-6757, hsa-mir-676, hsa-mir-6762, hsa-mir-6764, hsa-mir-6765, hsa-mir-6768, hsa-mir-6770-2, hsa-mir-6771, hsa-mir-6772, hsa-mir-6773, hsa-mir-6774,
hsa-mir-6775, hsa-mir-6782, hsa-mir-6784, hsa-mir-6787, hsa-mir-6788, hsa-mir-6794, hsa-mir-6800, hsa-mir-6810, hsa-mir-6813, hsa-mir-6815, hsa-mir-6821, hsa-mir-6823, hsa-mir-6829, hsa-mir-6858, hsa-mir-6859-2, hsa-mir-6859-4, hsa-mir-6863, hsa-mir-6864, hsa-mir-6865, hsa-mir-6867, hsa-mir-6875, hsa-mir-6880, hsa-mir-6883, hsa-mir-6891, hsa-mir-7-2,
hsa-mir-7-3, hsa-mir-7107, hsa-mir-711, hsa-mir-7112, hsa-mir-7151, hsa-mir-7152, hsa-mir-7153, hsa-mir-7155, hsa-mir-7157, hsa-mir-7159, hsa-mir-7162, hsa-mir-718, hsa-mir-7515, hsa-mir-758, hsa-mir-759, hsa-mir-760, hsa-mir-770, hsa-mir-7703, hsa-mir-7843, hsa-mir-7845, hsa-mir-7846, hsa-mir-7847, hsa-mir-7848, hsa-mir-7849, hsa-mir-7850,
hsa-mir-7852, hsa-mir-7973-1, hsa-mir-7973-2, hsa-mir-7978, hsa-mir-8053, hsa-mir-8054, hsa-mir-8056, hsa-mir-8057, hsa-mir-8059, hsa-mir-8062, hsa-mir-8065, hsa-mir-8067, hsa-mir-8068, hsa-mir-8070, hsa-mir-8076, hsa-mir-8078, hsa-mir-8079, hsa-mir-8080, hsa-mir-8081, hsa-mir-8082, hsa-mir-8087, hsa-mir-8088, hsa-mir-8089, hsa-mir-8485, hsa-mir-873,
hsa-mir-874, hsa-mir-875, hsa-mir-876, hsa-mir-885, hsa-mir-889, hsa-mir-9-2, hsa-mir-9-3, hsa-mir-924, hsa-mir-92a-2, hsa-mir-938, hsa-mir-944, hsa-mir-9500, hsa-mir-9718, hsa-mir-9851, hsa-mir-9898, hsa-mir-9899, hsa-mir-9902-1, hsa-mir-9902-2, hsa-mir-9903, hsa-mir-9985, hsa-mir-9986

Level 2: binding at a promoter supported by high-throughput data (750):
hsa-mir-96 hsa-mir-302a hsa-mir-5591 hsa-mir-1287 hsa-mir-6125 hsa-mir-6850 hsa-mir-30b hsa-mir-6834 hsa-mir-6868 hsa-mir-5088 hsa-mir-5585 hsa-mir-4450 hsa-mir-5687 hsa-mir-5688 hsa-mir-3943 hsa-mir-7641-2 hsa-mir-627 hsa-mir-2909 hsa-mir-6776 hsa-mir-1302-4 hsa-mir-548s hsa-mir-6726 hsa-mir-3922 hsa-mir-499a hsa-mir-6511b-2
hsa-mir-643 hsa-mir-3173 hsa-mir-6852 hsa-mir-3657 hsa-mir-2277 hsa-mir-6084 hsa-mir-8085 hsa-mir-632 hsa-mir-4698 hsa-mir-103a-2 hsa-mir-4307 hsa-mir-578 hsa-mir-1249 hsa-mir-7705 hsa-mir-4744 hsa-mir-345 hsa-mir-1343 hsa-mir-6870 hsa-mir-4451 hsa-mir-6512 hsa-mir-4287 hsa-mir-1289-2 hsa-mir-6811 hsa-mir-5187 hsa-mir-1254-1
hsa-mir-6777 hsa-mir-4664 hsa-let-7g hsa-mir-4647 hsa-mir-3119-2 hsa-mir-8072 hsa-mir-4461 hsa-mir-3620 hsa-mir-6862-1 hsa-mir-621 hsa-mir-301a hsa-mir-7158 hsa-mir-6805 hsa-mir-6793 hsa-mir-1180 hsa-mir-4654 hsa-mir-1303 hsa-mir-6791 hsa-mir-4738 hsa-mir-3692 hsa-mir-6837 hsa-mir-555 hsa-mir-6742 hsa-mir-3607 hsa-mir-6753
hsa-mir-2110 hsa-mir-6826 hsa-mir-4663 hsa-mir-598 hsa-mir-1268b hsa-mir-6780b hsa-mir-591 hsa-mir-548u hsa-mir-4750 hsa-mir-4730 hsa-mir-4467 hsa-mir-6769b hsa-mir-6752 hsa-mir-378j hsa-mir-3144 hsa-mir-5047 hsa-mir-302b hsa-mir-6747 hsa-mir-571 hsa-mir-3153 hsa-mir-6889 hsa-mir-6509 hsa-mir-3115 hsa-mir-4646 hsa-mir-548an
hsa-mir-320a hsa-let-7a-1 hsa-mir-425 hsa-mir-8055 hsa-mir-641 hsa-mir-6825 hsa-mir-4742 hsa-mir-6744 hsa-mir-3192 hsa-mir-1914 hsa-mir-6855 hsa-mir-5092 hsa-mir-4634 hsa-mir-6734 hsa-mir-4775 hsa-mir-33b hsa-mir-3944 hsa-mir-744 hsa-mir-1277 hsa-mir-5695 hsa-mir-6888 hsa-mir-2861 hsa-mir-4760 hsa-mir-4672 hsa-mir-6760
hsa-mir-5584 hsa-mir-4534 hsa-mir-940 hsa-mir-6866 hsa-mir-1178 hsa-mir-4723 hsa-mir-6778 hsa-mir-191 hsa-mir-564 hsa-mir-3179-4 hsa-mir-193a hsa-mir-590 hsa-mir-1292 hsa-mir-3163 hsa-mir-1306 hsa-mir-33a hsa-mir-151a hsa-mir-6728 hsa-mir-210 hsa-mir-567 hsa-mir-20a hsa-mir-3146 hsa-mir-664b hsa-mir-3064 hsa-mir-5095
hsa-mir-6830 hsa-mir-4706 hsa-mir-6124 hsa-mir-1273g hsa-mir-6750 hsa-mir-7111 hsa-mir-6822 hsa-mir-4666a hsa-mir-188 hsa-mir-4766 hsa-mir-3158-1 hsa-mir-659 hsa-mir-576 hsa-mir-26b hsa-mir-7106 hsa-mir-30e hsa-mir-586 hsa-mir-1244-1 hsa-mir-3165 hsa-mir-580 hsa-mir-5692b hsa-mir-548al hsa-mir-26a-2 hsa-mir-6779 hsa-mir-4748
hsa-mir-10b hsa-mir-575 hsa-mir-6872 hsa-mir-6807 hsa-mir-4522 hsa-mir-1233-2 hsa-mir-5587 hsa-mir-3198-2 hsa-mir-429 hsa-mir-7976 hsa-mir-4447 hsa-mir-122 hsa-mir-4680 hsa-mir-619 hsa-mir-1908 hsa-mir-4448 hsa-mir-3170 hsa-mir-3177 hsa-mir-5091 hsa-mir-7855 hsa-mir-562 hsa-mir-582 hsa-mir-6836 hsa-mir-937 hsa-mir-7110
hsa-mir-6827 hsa-mir-6856 hsa-mir-5089 hsa-mir-3942 hsa-mir-1539 hsa-mir-6505 hsa-mir-553 hsa-mir-3126 hsa-mir-3131 hsa-mir-4753 hsa-mir-3193 hsa-mir-194-2 hsa-mir-6780a hsa-mir-378a hsa-mir-107 hsa-mir-6719 hsa-mir-6729 hsa-mir-593 hsa-mir-4701 hsa-mir-548ar hsa-mir-942 hsa-mir-7856 hsa-mir-3614 hsa-mir-6798 hsa-mir-1266
hsa-mir-6817 hsa-mir-6818 hsa-mir-129-2 hsa-mir-4436b-1 hsa-mir-4635 hsa-mir-3909 hsa-mir-4639 hsa-mir-19a hsa-mir-15b hsa-mir-1273f hsa-mir-7854 hsa-mir-6133 hsa-mir-1238 hsa-mir-1913 hsa-mir-491 hsa-mir-6846 hsa-mir-4320 hsa-mir-1302-11 hsa-mir-16-1 hsa-mir-92b hsa-let-7a-2 hsa-mir-4523 hsa-mir-624 hsa-mir-1537 hsa-mir-548d-1
hsa-mir-6839 hsa-mir-15a hsa-mir-28 hsa-mir-3125 hsa-mir-6511b-1 hsa-mir-922 hsa-mir-548y hsa-mir-3916 hsa-mir-148b hsa-mir-1278 hsa-mir-877 hsa-mir-6770-3 hsa-mir-1227 hsa-mir-615 hsa-mir-6766 hsa-mir-3128 hsa-mir-3651 hsa-mir-505 hsa-mir-3164 hsa-mir-8063 hsa-mir-504 hsa-mir-6845 hsa-mir-6838 hsa-mir-765 hsa-mir-7161
hsa-mir-5698 hsa-mir-4657 hsa-mir-19b-1 hsa-mir-6802 hsa-mir-484 hsa-mir-100 hsa-mir-556 hsa-mir-6789 hsa-mir-4707 hsa-mir-3684 hsa-mir-4802 hsa-mir-1233-1 hsa-mir-4479 hsa-mir-6735 hsa-mir-1253 hsa-mir-4781 hsa-mir-4714 hsa-mir-324 hsa-mir-6801 hsa-mir-454 hsa-mir-6746 hsa-mir-644a hsa-mir-1282 hsa-mir-449c hsa-mir-4296
hsa-mir-6847 hsa-mir-933 hsa-mir-4446 hsa-mir-6751 hsa-mir-1273c hsa-mir-589 hsa-mir-3618 hsa-mir-6885 hsa-mir-3921 hsa-mir-581 hsa-mir-6804 hsa-mir-1293 hsa-mir-1257 hsa-mir-6785 hsa-mir-8086 hsa-mir-664a hsa-mir-635 hsa-mir-3162 hsa-mir-6514 hsa-mir-3121 hsa-mir-4782 hsa-mir-501 hsa-mir-146a hsa-mir-4292 hsa-mir-5697
hsa-mir-6859-3 hsa-mir-6877 hsa-mir-4668 hsa-mir-6892 hsa-mir-1281 hsa-mir-3664 hsa-mir-532 hsa-mir-6840 hsa-mir-21 hsa-mir-4315-2 hsa-mir-1296 hsa-mir-548e hsa-mir-550a-3 hsa-mir-4482 hsa-mir-2115 hsa-mir-5706 hsa-mir-3653 hsa-mir-2116 hsa-mir-99a hsa-mir-4691 hsa-mir-18a hsa-mir-6740 hsa-mir-5581 hsa-mir-1307 hsa-mir-4295
hsa-mir-2117 hsa-mir-5586 hsa-mir-203a hsa-mir-5682 hsa-mir-1304 hsa-mir-1322 hsa-mir-941-2 hsa-mir-4676 hsa-let-7e hsa-mir-551a hsa-mir-7113 hsa-let-7f-1 hsa-mir-3655 hsa-mir-6792 hsa-mir-4762 hsa-mir-1284 hsa-mir-601 hsa-mir-6796 hsa-mir-558 hsa-mir-6878 hsa-mir-3691 hsa-mir-7150 hsa-mir-4764 hsa-mir-762 hsa-mir-4470
hsa-mir-4745 hsa-mir-1288 hsa-mir-7851 hsa-mir-4315-1 hsa-mir-3155a hsa-mir-934 hsa-mir-4769 hsa-mir-588 hsa-mir-6871 hsa-let-7f-2 hsa-mir-4761 hsa-mir-6504 hsa-mir-6835 hsa-mir-6809 hsa-mir-2278 hsa-mir-6759 hsa-mir-3157 hsa-mir-5702 hsa-mir-183 hsa-mir-5090 hsa-mir-2276 hsa-mir-548aa-2 hsa-mir-1285-1 hsa-mir-6876 hsa-mir-5096
hsa-mir-10a hsa-mir-6887 hsa-mir-5006 hsa-mir-4515 hsa-mir-766 hsa-mir-611 hsa-mir-6755 hsa-mir-423 hsa-mir-29b-2 hsa-mir-8073 hsa-mir-6132 hsa-mir-3189 hsa-mir-302d hsa-mir-5094 hsa-mir-1255a hsa-let-7i hsa-mir-30d hsa-mir-449a hsa-mir-93 hsa-mir-548aw hsa-mir-4637 hsa-mir-6081 hsa-mir-6799 hsa-mir-4786 hsa-mir-3912
hsa-mir-3654 hsa-mir-5194 hsa-mir-3140 hsa-mir-6833 hsa-mir-941-1 hsa-mir-6748 hsa-mir-1825 hsa-mir-4281 hsa-mir-7706 hsa-mir-320b-2 hsa-mir-5001 hsa-mir-4651 hsa-mir-4673 hsa-mir-4653 hsa-mir-579 hsa-mir-613 hsa-mir-3160-1 hsa-mir-4733 hsa-mir-361 hsa-mir-4473 hsa-mir-7156 hsa-mir-3142 hsa-mir-6781 hsa-mir-4642 hsa-mir-27b
hsa-mir-636 hsa-mir-769 hsa-mir-4644 hsa-mir-6862-2 hsa-mir-1255b-2 hsa-mir-7-1 hsa-mir-4721 hsa-mir-30c-2 hsa-mir-939 hsa-mir-3662 hsa-mir-3610 hsa-mir-6874 hsa-mir-7974 hsa-mir-6819 hsa-mir-95 hsa-mir-6895 hsa-mir-3917 hsa-mir-6842 hsa-mir-3978 hsa-mir-6812 hsa-mir-3611 hsa-mir-6770-1 hsa-mir-101-2 hsa-mir-500a hsa-mir-4498
hsa-mir-6879 hsa-mir-6806 hsa-mir-7114 hsa-mir-3199-2 hsa-mir-6767 hsa-mir-4755 hsa-mir-7109 hsa-mir-6843 hsa-mir-4503 hsa-mir-625 hsa-mir-4700 hsa-mir-4999 hsa-mir-548bb hsa-mir-3652 hsa-mir-3176 hsa-mir-3613 hsa-mir-4725 hsa-mir-638 hsa-mir-106b hsa-mir-561 hsa-mir-6820 hsa-mir-6816 hsa-mir-4500 hsa-mir-2467 hsa-mir-3659
hsa-mir-6803 hsa-mir-500b hsa-mir-6769a hsa-mir-6854 hsa-mir-6738 hsa-mir-6808 hsa-mir-4438 hsa-mir-302c hsa-mir-4719 hsa-mir-182 hsa-mir-5582 hsa-mir-8077 hsa-mir-936 hsa-mir-640 hsa-mir-548l hsa-mir-660 hsa-mir-548c hsa-mir-3179-1 hsa-mir-200b hsa-mir-6758 hsa-mir-7704 hsa-mir-3679 hsa-mir-4258 hsa-mir-3127 hsa-mir-6844
hsa-mir-375 hsa-mir-6501 hsa-mir-607 hsa-mir-8066 hsa-mir-6741 hsa-mir-4424 hsa-mir-367 hsa-mir-25 hsa-mir-17 hsa-mir-4655 hsa-mir-5191 hsa-mir-3920 hsa-mir-1237 hsa-mir-548o-2 hsa-mir-92a-1 hsa-mir-4695 hsa-mir-4774 hsa-mir-941-5 hsa-mir-6824 hsa-mir-6849 hsa-mir-298 hsa-mir-3646 hsa-mir-29c hsa-mir-612 hsa-mir-30c-1
hsa-mir-548k hsa-mir-941-3 hsa-mir-3137 hsa-mir-4427 hsa-mir-4747 hsa-mir-4512 hsa-mir-5000 hsa-mir-23b hsa-mir-4434 hsa-mir-6851 hsa-mir-6790 hsa-mir-6860 hsa-mir-544b hsa-mir-6894 hsa-mir-552 hsa-let-7d hsa-mir-548au hsa-mir-628 hsa-mir-6853 hsa-mir-941-4 hsa-mir-4779 hsa-mir-4690 hsa-mir-1289-1 hsa-mir-488 hsa-mir-3116-1
hsa-mir-502 hsa-mir-600 hsa-mir-548ah hsa-mir-3120 hsa-mir-4765 hsa-mir-3666 hsa-mir-550a-2 hsa-mir-4519 hsa-mir-24-1 hsa-mir-4667 hsa-mir-616 hsa-mir-192 hsa-mir-4458 hsa-mir-4633 hsa-mir-6857 hsa-mir-6848 hsa-mir-4435-2 hsa-mir-4741 hsa-mir-6882 hsa-mir-6743 hsa-mir-548a-3 hsa-mir-6516 hsa-mir-3152 hsa-mir-1273d hsa-mir-4459
hsa-mir-4756 hsa-mir-362 hsa-mir-4504 hsa-mir-3960 hsa-mir-6511a-1 hsa-mir-6869 hsa-mir-449b hsa-mir-4457 hsa-mir-566 hsa-mir-4797 hsa-mir-6890 hsa-mir-4453 hsa-mir-339 hsa-mir-648 hsa-mir-559 hsa-mir-3130-2 hsa-mir-647 hsa-mir-548ac hsa-mir-147b hsa-mir-4800 hsa-mir-887 hsa-mir-4785 hsa-mir-4444-1 hsa-mir-597 hsa-mir-1236
hsa-mir-548f-1 hsa-mir-6797 hsa-mir-550a-1 hsa-mir-4709 hsa-mir-3605 hsa-mir-4728 hsa-mir-218-1 hsa-mir-4528 hsa-mir-5590 hsa-mir-3656 hsa-mir-3941 hsa-mir-6814 hsa-mir-1256 hsa-mir-326 hsa-mir-3181 hsa-let-7c hsa-mir-1262 hsa-mir-6884 hsa-mir-1290 hsa-mir-1183 hsa-mir-125b-2 hsa-mir-6508 hsa-mir-22 hsa-mir-6749 hsa-mir-16-2
hsa-mir-4727 hsa-mir-6832 hsa-mir-4720 hsa-mir-3150a hsa-mir-3939 hsa-mir-4441 hsa-mir-200a hsa-mir-4771-2 hsa-mir-4677 hsa-mir-4735 hsa-mir-658 hsa-mir-630 hsa-mir-4326 hsa-mir-4687 hsa-mir-1226 hsa-mir-4804 hsa-mir-1291 hsa-mir-3202-1 hsa-mir-4726 hsa-mir-6873 hsa-mir-551b hsa-mir-2355 hsa-mir-6763 hsa-mir-6739 hsa-mir-6717
hsa-mir-3136 hsa-mir-1909 hsa-mir-7853 hsa-mir-4440 hsa-mir-6506 hsa-mir-340 hsa-mir-4784 hsa-mir-614 hsa-mir-4452 hsa-mir-3609 hsa-mir-652 hsa-mir-378d-2 hsa-mir-4506 hsa-mir-4474 hsa-mir-4751 hsa-mir-1248 hsa-mir-4789 hsa-mir-4485 hsa-mir-4793 hsa-mir-3973 hsa-mir-3688-2 hsa-mir-548f-3 hsa-mir-125a hsa-mir-98 hsa-mir-6070
hsa-mir-148a hsa-mir-6893 hsa-mir-4795 hsa-mir-4724 hsa-mir-637 hsa-mir-548t hsa-mir-671 hsa-mir-3122 hsa-mir-4422 hsa-mir-6861 hsa-mir-4435-1 hsa-mir-4525 hsa-mir-103a-1 hsa-mir-554 hsa-mir-365b hsa-mir-548at hsa-mir-5009 hsa-mir-6783 hsa-mir-4259 hsa-mir-7844 hsa-mir-4449 hsa-mir-4517 hsa-mir-6732 hsa-mir-1231 hsa-mir-6886
hsa-mir-186 hsa-mir-4263 hsa-mir-4688 hsa-mir-6723 hsa-mir-3677 hsa-mir-130b hsa-mir-34a hsa-mir-6831 hsa-mir-296 hsa-mir-301b hsa-mir-761 hsa-mir-609 hsa-mir-4729 hsa-mir-6079 hsa-mir-99b hsa-mir-5010 hsa-mir-4749 hsa-mir-4511 hsa-mir-5572 hsa-mir-6859-1 hsa-mir-30a hsa-mir-32 hsa-mir-3658 hsa-mir-943 hsa-mir-3134
